Organism: Homo sapiens
Source: Enrichr library Elsevier Pathway Collection
Set type: genes taking part in a curated pathway
Resource: http://www.transgene.ru/disease-pathways/

Genes (11):
GSK3B, GYS1, GYS2, INS, IRS1, PASK, PDX1, PRKAA2, SLC12A2, UCK2, UGP2

Gene list: PASK Senses and Regulates Glucose Homeostasis
